# AP-1

Organism: Homo sapiens
Source: TransmiR v3, literature

Activated microRNAs (10):
- hsa-mir-34c: PMID 28580775
- hsa-mir-378: PMID 24675662
- hsa-mir-29b-1: PMID 22226905
- hsa-mir-29a: PMID 22226905
- hsa-mir-206: PMID 25452104
- hsa-mir-203: PMID 23175673
- hsa-mir-199a-2: PMID 23598416
- hsa-mir-21: PMID 18384814, 22322403, 24149370, 18850008
- hsa-mir-101-2: PMID 25260594
- hsa-mir-155: PMID 21515911

Repressed microRNAs (3):
- hsa-mir-24-1: PMID 23580553
- hsa-mir-27b: PMID 23580553
- hsa-mir-30a: PMID 27067395
